neuronal ceroid lipofuscinosis 7
Caenorhabditis elegans, Alliance of Genome Resources disease annotations

A neuronal ceroid lipofuscinosis that is characterized by late-infantile onset of symptoms (seizures or motor impairment followed by mental regression, myoclonus, speech impairment, loss of vision, and personality disorders) and has material basis in homozygous or compound heterozygous mutation in the MFSD8 gene on chromosome 4q28.

Identifier: DOID:0110722
Synonyms: CLN7
Parent terms: is a autosomal recessive disease; is a neuronal ceroid lipofuscinosis
Evidence codes: IEA electronic annotation

Associated genes (16):
- C25E10.4 (MFS domain-containing protein): implicated via orthology, IEA based on Cln7 (Dme), MFSD8 (Hsa), Mfsd8 (Mmu)
- C25E10.5 (MFS domain-containing protein): implicated via orthology, IEA based on Cln7 (Dme), MFSD8 (Hsa), Mfsd8 (Mmu)
- F14D7.6 (MFS domain-containing protein;Major facilitator superfamily (MFS) profile domain-containing protein): implicated via orthology, IEA based on Cln7 (Dme), MFSD8 (Hsa), Mfsd8 (Mmu)
- F52F10.2 (MFS domain-containing protein): implicated via orthology, IEA based on Cln7 (Dme), MFSD8 (Hsa), Mfsd8 (Mmu)
- F58G11.4 (MFS domain-containing protein): implicated via orthology, IEA based on Cln7 (Dme), MFSD8 (Hsa), Mfsd8 (Mmu)
- mfsd-8.1 (Major facilitator superfamily (MFS) profile domain-containing protein): implicated via orthology, IEA based on Cln7 (Dme), MFSD8 (Hsa), Mfsd8 (Mmu)
- mfsd-8.2 (Major facilitator superfamily (MFS) profile domain-containing protein): implicated via orthology, IEA based on Cln7 (Dme), MFSD8 (Hsa), Mfsd8 (Mmu)
- mfsd-8.3 (MFS domain-containing protein;Major facilitator superfamily (MFS) profile domain-containing protein): implicated via orthology, IEA based on Cln7 (Dme), MFSD8 (Hsa), Mfsd8 (Mmu)
- mfsd-8.4 (MFS domain-containing protein): implicated via orthology, IEA based on Cln7 (Dme), MFSD8 (Hsa), Mfsd8 (Mmu)
- mfsd-8.5 (Major facilitator superfamily (MFS) profile domain-containing protein): implicated via orthology, IEA based on Cln7 (Dme), MFSD8 (Hsa), Mfsd8 (Mmu)
- sma-6 (Serine/threonine-protein kinase receptor sma-6): implicated via orthology, IEA based on sax (Dme)
- srsx-34 (G-protein coupled receptors family 1 profile domain-containing protein;MFS domain-containing protein): implicated via orthology, IEA based on Cln7 (Dme), MFSD8 (Hsa), Mfsd8 (Mmu)
- T28C12.1 (Major facilitator superfamily (MFS) profile domain-containing protein): implicated via orthology, IEA based on Cln7 (Dme), MFSD8 (Hsa), Mfsd8 (Mmu)
- T28C12.2 (Major facilitator superfamily (MFS) profile domain-containing protein): implicated via orthology, IEA based on Cln7 (Dme), MFSD8 (Hsa), Mfsd8 (Mmu)
- W01B6.3 (MFS domain-containing protein): implicated via orthology, IEA based on Cln7 (Dme), MFSD8 (Hsa), Mfsd8 (Mmu)
- W03C9.6 (MFS domain-containing protein): implicated via orthology, IEA based on Cln7 (Dme), MFSD8 (Hsa), Mfsd8 (Mmu)
